Organism: Mus musculus
Source: Enrichr library MGI Mammalian Phenotype Level 4 2024
Set type: genes associated with a phenotype
Resource: http://www.informatics.jax.org/

Genes (29):
- Ace2 (angiotensin converting enzyme 2)
- Ahr (aryl-hydrocarbon receptor)
- Apex1 (apurinic/apyrimidinic endonuclease 1)
- Arih2 (ariadne RBR E3 ubiquitin protein ligase 2)
- Bcl6 (B cell leukemia/lymphoma 6)
- Chd2 (chromodomain helicase DNA binding protein 2)
- Clu (clusterin)
- Dmd (dystrophin, muscular dystrophy)
- Dsg2 (desmoglein 2)
- Gja1 (gap junction protein, alpha 1)
- Il2 (interleukin 2)
- Map3k1 (mitogen-activated protein kinase kinase kinase 1)
- mt-Co1 (cytochrome c oxidase I, mitochondrial)
- Nckap1l (NCK associated protein 1 like)
- Ppara (peroxisome proliferator activated receptor alpha)
- Ppia (peptidylprolyl isomerase A)
- Ppp1r13l (protein phosphatase 1, regulatory subunit 13 like)
- Zfp36 (zinc finger protein 36)
- Sectm1b (secreted and transmembrane 1B)
- Serpine1 (serine (or cysteine) peptidase inhibitor, clade E, member 1)
- Sgca (sarcoglycan, alpha (dystrophin-associated glycoprotein))
- Slc2a4 (solute carrier family 2 (facilitated glucose transporter), member 4)
- Socs1 (suppressor of cytokine signaling 1)
- Tgfb1 (transforming growth factor, beta 1)
- Tlr3 (toll-like receptor 3)
- Trex1 (three prime repair exonuclease 1)
- Uvrag (UV radiation resistance associated gene)
- Wrn (Werner syndrome RecQ like helicase)
- Xcl1 (chemokine (C motif) ligand 1)

Gene set: Heart Inflammation MP:0001853
